abnormal vestibular system physiology
Rattus norvegicus, Rat Genome Database, Mammalian Phenotype annotations

any functional anomaly of the sensory system responsible for the sense of head position and movement of the body through space; such anomalies may result in impaired balance, dizziness, poor regulation of postural muscle tone and inability to detect quick movements of the head

Identifier: MP:0004742
Parent terms: is a abnormal ear physiology

Genes whose perturbation gives this phenotype (1):
- Myo7a (myosin VIIA): PMID:15965244
